Dipetalogaster maximus: curated Gene Ontology annotations
Source: UniProt-GOA
Evidence codes: EXP inferred from experiment; IDA direct assay

hematophagy (biological process, GO:0140106)
- G3CJR9 (Salivary antigen-5): involved in, IDA PMID:23564450

negative regulation of coagulation (biological process, GO:0050819)
- O96790 (Serine protease inhibitor dipetalogastin): involved in, IDA PMID:10702701

superoxide metabolic process (biological process, GO:0006801)
- G3CJR9: involved in, IDA PMID:23564450

venom-mediated suppression of platelet aggregation (biological process, GO:0044477)
- G3CJR9: involved in, IDA PMID:23564450

extracellular region (cellular component, GO:0005576)
- G3CJS0 (Dipetalodipin): located in, EXP PMID:20889972
- G3CJR9: located in, IDA PMID:21058630

antioxidant activity (molecular function, GO:0016209)
- G3CJR9: enables, IDA PMID:23564450

cupric ion binding (molecular function, GO:1903135)
- G3CJR9: enables, IDA PMID:23564450

heparan sulfate binding (molecular function, GO:1904399)
- G3CJR9: enables, IDA PMID:23564450

heparin binding (molecular function, GO:0008201)
- G3CJR9: enables, IDA PMID:23564450

serine-type endopeptidase inhibitor activity (molecular function, GO:0004867)
- O96790: enables, IDA PMID:10702701
